GO term: blood vessel remodeling
Species: Gallus gallus
Database: Gene Ontology annotations
Description: The reorganization or renovation of existing blood vessels.
Identifier: GO:0001974
Synonyms: blood vessel remodelling
Parent terms: is a tissue remodeling
Aspect: biological process
Evidence codes: IEA electronic annotation

Genes annotated directly: involved in, IEA (7):
- BMPR2 (bone morphogenetic protein receptor type 2)
- NPPC (natriuretic peptide C)
- NPR2 (natriuretic peptide receptor 2)
- RBPJ (recombination signal binding protein for immunoglobulin kappa J region)
- RSPO3 (R-spondin 3)
- DLL4 (delta like canonical Notch ligand 4)
- NOS3 (nitric oxide synthase 3)
